# VIIB, right, lateral hemisphere

Organism: Homo sapiens
Source: Harmonizome dataset Allen Brain Atlas Adult Human Brain Tissue Gene Expression Profiles
Set type: tissue
Association: gene-tissue associations by differential expression of gene across tissues
Measurement: gene expression by microarray

High expression (1643):
DKFZp434L192 OR2A12 SPINK6 TCL1A ZBTB10 GLI1 TTTY6B CYP2C18 MMP21 H4C5 LINC00619 AMHR2 MAGEA8 FSD2 LOC728175 ZNF256 CARD16 OTOP3 LINC00324 THSD1 C4BPB NXT1 DYNAP PGBD3 TMCO2
TFB2M CARD17P LINC00921 OR9Q1 RBMY1A3P CHRND GUSB APOA5 CYAT1 SECTM1 PRR15L FBXW10B CHRNE PGM5 TNRC6A LOC439933 RNU12-2P MUC5AC KLHL30 GRXCR2 ASB10 ZNF782 HIVEP3 TP73 CT45A3
HELLS RAB38 UCP3 GJB5 LOC100130987 ARHGEF33 ST7-OT3 SPATA7 KLK8 LOC100129917 HES7 IMMP1L GPR173 SLC22A14 PHETA1 SPRR1A RRAD CD70 SOX15 POLQ EYA3 TEKT4 OR10K1 ZBTB6 PRSS38
OR5B21 C16orf90 ZNF154 ERGIC1 LOC644083 C10orf53 SP4 LOC100129478 MORN1 MTSS1 DCAF8L1 PLA2G2C TAC4 NUTM2E RBM12 SNORD22 THAP1 ZBTB46 PCDHGA5 INTS8 CDH24 ZNF740 SYCN LOC100128398 TENT5B
USF3 PRSS22 HAUS8 KRTAP20-2 HOXC11 CCDC61 CRYBG2 CCDC59 ZSWIM9 ZNF578 NUP62 LINC02901 C12orf56 WFIKKN1 ACSBG2 ADAMTS2 ILKAP PLEKHG6 LGALS4 SPEM2 CD209 LALBA NUCLEOLIN CCDC185 ALDH3B2
TRABD2B XPO1 MED4 ZNF30 FYB2 JARID2 TMEM184A TSTD3P DUBR ZNF48 CST6 COL5A1 BTNL2 PLVAP NAIF1 ZNF354C C9orf153 TSEN54 TRIM68 H1-2 NUP35 PGM5-AS1 H1-3 ZNF784 MSGN1
ZNF772 TTTY14 ZNF793 ARMS2 KCTD12 WNT3A TEKTIP1 TSGA13 ELOVL3 LGALS3 PCDHGA11 CCR9 NYAP1 PHOSPHO2 LOC100130100 SCNN1D NRG2 TPTE2P1 ZNF318 DCUN1D3 ZNF133 HROB CD3G PRSS21 CCNJ
ARID3C CBY3 PAX5 SLCO6A1 RPRD1B HYLS1 ABCA7 H4C13 FAM25C TPM4 PRAC1 OBP2B LATS1 LGALSL LOC100128816 DUSP5 OSGEP ZNF586 IRF2BP1 EZH2 PRDM10 LYSMD1 BEND7 POU5F1 NR2C1
LIN9 GJC1 LOC253842 CDKN1B TCF7L1 ASMTL-AS1 FCMR SLC9A8 RAI2 SPDYE1 RBBP8NL SH2D6 KRTCAP3 BBC3 ZNF620 SYNGR4 SPRY3 RP9 CCL25 VESTAR MST1R PDS5A FANCC PRM1 GMEB2
SSC5D C20orf181 BLM LINC00847 TNFRSF18 CYP1A2 MGAT2 YY1AP1 CEP83-DT YPEL4 AMMECR1L ZNF557 PRKRIP1 MFN1 SLC13A4 ATN1 ACTL9 ZG16B KIR3DL3 HAND1 MGC16142 RPS15 GOSR1 PRR11 OR4F21
LINC00597 ANKRD53 SEPTIN12 SMN2 MAML3 MARCO H4C8 ZNF284 ZNF322P1 LOC100287728 ATXN7L1 SLC13A2 ZNF45 MGAT1 ZNF696 KMT2E CCNA2 RNF168 SLC22A20P FAM238B MGARP LCE2C AP1M2 HNRNPU MTBP
KDM8 C1GALT1C1 MCM3AP-AS1 ZNF230 ISM2 ZNF345 KRTAP5-11 GPR35 USP36 EOMES CD28 SPTSSA ZNF747 SIRAL2 PROKR2 CDK9 XAGE3 ERH PKMYT1 SCX PCDHGA9 RNF152 ESPN PCP2 KRT39
KLC3 HDAC3 TMEM252 CARINH HGFAC ORAI3 CATSPERG LINC02145 RHPN1-AS1 SPATA6L ZNF416 SPRR4 TNRC18 MYL7 WFIKKN2 CUTALP RBP2 ZNF600 RHPN2P1 RYK SEPTIN7P9 H1-4 TMEM132E ZNF468 KIF18B
H2AC4 ZSWIM3 SIGMAR1 IQCN KLK3 OR1E2 TMPRSS9 AJUBA NCK2 TMEM266 DEFB4A FGL2 AQP7 LOC100134173 LGALS12 GPR107 TMC5 EIF2B3 CCL27 DAB1 ZNF398 ZNF302 TRIM65 SKOR1 SERPINB10
DOK7 PCDHGB2 TMCC1 COL4A2 RNF103 TEAD4 ZNF605 CBFA2T3 ZNF350 DPF3 KAT6A ZNF704 NRROS CREBBP TSPYL3 SP3 KCNK4 SRSF4 ZDHHC18 ABHD14B ARID3A TMEM89 NRIP2 KCTD8 NDST2
BCORL1 APPBP2 SLC5A10 TINAGL1 ANO8 PDCD11 CEP85L PRRG2 ACSM1 IRF1 DCUN1D5 AMIGO1 ZNF550 TIGD2 MAP2K6 STK17A GRID2 ZC3H18 ZNF841 EPB41 SEC61A1 PRSS2 CDH23 C2CD4D UBE2I
ZNF768 SMG1P7 SOCS1 SPRED3 PROSER1 NCR1 TSPAN11 PLEKHG2 NRTN ATXN7 IGHG4 ZNF534 DGKE HMCN2 PHKA2 EPHB3 PDXDC2P SEMA6C ACAP3 PAPPA2 ZNF778 SYCP3 TFAP2A B4GALNT2 SPACA5
NUMB ZNF524 ELMOD3 LOC392264 RHBG GIGYF1 LY6G6C GRK4 LOC284926 TIAM1 FAM193A LEFTY2 VSX1 C1orf35 RPH3AL RANBP10 UBTD2 PHF2 LOC283683 ZNF461 FUT1 DELE1 CA9 CMTM6 OR1F1
CDKN2A FANCD2 TSPO2 RPS4Y2 SEL1L3 MSRA BLTP3A TMPRSS7 BST1 PTCH1 FIMP1 ZNF544 PDE3A BUD13 SSU72L6 LOC391322 ARL17A SRGAP2 USP48 PAX2 ZNF616 MAGEA2 RARS2 MMP9 MXD1
HFM1 RBM33 ZNF446 JRK CDHR3 PUS7 RIMS1 ZNF618 FBXL8 ZUP1 MED13L ZNF777 UBE2C PRECSIT GALNT4 GINS1 MAB21L4 C3orf18 ZNF454 DUOXA2 C16orf54 FANCG CA8 LARP1B ZNF876P
SNRPE RPL32P3 PCDHB15 ZBTB22 PTPN2 SPACA1 IRGC HP1BP3 IFNA4 NACA TET3 COL4A1 DEFB1 CT47B1 KLF13 LRRC42 TRIM74 PRR3 H2BC15 CEP128 TNRC6C WWOX ITPRIPL1 DDX20 ST8SIA5
CCDC81 PRR16 SEBOX IBA57 MMP23A PMS2P4 LINC00938 SOX30 ZNF844 POLB CMTM7 MBD1 FUT6 BAHCC1 OR2T1 OR13J1 ADAMTSL1 RFX7 GGT6 KCND3 BRCC3 NPIPA3 WDR53 ZNF702P TROAP
MARS2 NMUR1 ZNF44 H2AC16 TNFRSF4 ZNF70 SPDYE2B TEPSIN FNBP4 ZCCHC10 TREX2 GPR32 CYP39A1 TMEM259 TFAM PGK2 CAMK2N2 ATF1 OR1N2 BHLHA15 CHST2 CCDC57 GIN1 ADORA2A-AS1 AGO1
PHOX2A COL22A1 LOC100128361 SPAG4 SPDYE3 ANP32A-IT1 LOC730153 STAG3L2 BEGAIN OPN1LW LOC643201 ZNF134 PHOSPHO1 CHAMP1 GALNT5 MTFMT SPATA31G1 LOX HECTD4 CNPY1 CHSY1 ACTR5 ZNF789 LONRF3 H4C14
CRTC2 XKR6 YIPF2 ALG6 SLC52A2 IGFALS ADGRF3 TAS2R46 TMIGD2 COPG2 ZMIZ1 CDH22 FCRL5 SOCS7 ABCG1 KRTAP4-3 LOC392145 SLC36A1 TAS2R43 INAFM1 FSCN2 SPPL2B PLAG1 ZNF836 GADD45G
HSPB2 C10orf95 MYCBPAP USP45 FKBP3 CLPP PRR12 MAPK7 TAF5 ZFAT ZNF668 LOC284412 TTTY15 FAM222A-AS1 ABI3 ZNF677 H4C1 SLC22A7 CASP1 SP9 TAS2R31 DISP2 RSPO1 ZGLP1 GPRIN3
PGM2 CTRL SIDT1 MYH3 MAGEA5P RIN1 FOXH1 KRT38 LINC00312 COLEC11 HKDC1 SPAG5 PCDHGA2 GSTCD AMH ZNF16 MOGAT3 LGALS13 TOP6BL H2BC5 AKAP17A INPP5B ZNF792 SH3BP1 FBXW8
RPL13P5 FAM222B SAC3D1 ABCA11P TTLL13 PMS2P3 GNG13 LENG8 ARSJ GKAP1 SRRM4 TRMT6 INSM1 CHTF18 ST7L ZNF333 LRIT2 TDRKH MCF2L RYR1 GPSM1 LARP1BP1 NR2C2AP AMER3 CEL
POLD3 DQX1 HCAR2 FGF4 CTRC TAPBP ROR1 IL17RC ZNF442 FRMD8 EZHIP KRTAP1-4 VPS37A OVOL3 ZNF37BP PCDHGC3 NEU2 PANX2 SLURP1 LOC90834 ZNF501 MAP3K3 CEP57 PIGA FBXO27
PPIEL CEMIP NOP14 CELF5 GFRA4 CCDC120 RASL11B MYEOV RASGEF1C TLR9 H2BC10 PRSS3P2 ZNF17 C5orf24 KRT8 MAGEA10 BRD10 KLF1 ZNF112 INE1 C1orf74 EHD1 ZNF385D SYF2 TAS2R5
ZIC5 RALGAPA2 C2CD5 MAU2 SLC35E4 TAS2R50 BCL10 LOC389765 ESRP2 AARS2 ASGR1 PLA2G4D DENND4A CEP95 SPRR3 ZNF502 CERS5 ING2 ZNF132 ZNF781 DENND6A OGA DEFB115 H2AC21 PRP4K
CLUHP3 LDAF1 NTF3 PTX3 DNMT3B ITFG2 ELK4 COMMD5 LINC00926 PTPRCAP FSAF1 FAM131B DUXA RIOX1 WDR70 LOC199882 MEX3A SMIM1 CYB561D1 CEP76 POU2F3 HOXA11 LCE1F BRIX1 LCN8
ICAM4 CHST12 H3P6 CALML6 SKI ZNRF2P1 PCBP1-AS1 LHX1 LINGO4 MYL4 REEP2 LOC100133131 PAG1 KRTAP10-3 PCDHGB4 RANBP3 EML5 C11orf86 TAS2R13 PNRC1 TRIM13 DCAF5 IRS1 NKX2-6 TAT
ZNF662 GFRA3 KRT8P41 SLC52A1 ZNF532 U2AF2 SUPT20HL1 CD164L2 KCNQ4 SDC1 PPM1D OTC LINC01565 ALDOC CYP24A1 ZNF182 ZNF221 TIMP4 SLC37A3 STMND1 WFDC1 NKAIN1 PTCH2 VPS13B SMTN
ORM2 OR51G2 TOB2P1 ZNF329 CDK2 LRWD1 ZNF417 LOC440180 LINC01089 SIRT1 PLG PCDHGA3 HSD17B1 CSNK2A1 SRPK3 SLC1A5 MYH14 IFNLR1 RPS6KA3 TAS2R30 VWA5B1 COL6A1 LINC02076 H4C2 RPL8
DNAJB5 TMEM63C MAP3K2 GRAMD1B BEND3 GOLT1A KRT17P5 ZNF519 CCN4 KHNYN ZNF433 LINC01556 ZNF576 CELA1 KRTAP21-2 DKFZP434F142 KANSL1 VARS2 PRSS50 HOMER3 PERP LRRC3B CCNL1 LINC02694 AQP3
DLL4 GRIN2C RNF122 RORA ERC1 GALNT7 ZBTB5 OR13A1 PEX6 UNC5B LINC01588 OR5H1 FOXE3 MIR4453HG RSBN1 BIRC7 ZNF776 BGLAP GAL3ST3 NAE1 XKR7 LCAT NR2C2 SIX6 MRPS34
WDR20 MTNAP1 SLC2A14 TSPAN4 NRM SETX YY2 LNX2 TAMM41 IPMK SYTL1 CSKMT DTX3 RAD51AP2 CDON OSGIN1 ZNF573 CPN1 PXN VN1R1 CD300LD-AS1 GNL3L CGAS ZNF41 PARPBP
ADAMTS5 LMNB1 TSPAN18 ZRANB2 SPEN-AS1 TAS2R19 PSPN UBASH3B TBC1D16 KDM4B H2BC26 GRAP SLC35F4 ZNF773 ADAMTS18 GEMIN7 ZFP3 NUP107 ZNF346 SMPDL3A SLC2A8 PIGV MSX2P1 ZCCHC14 WFDC10A
LRRC37A4P SRRM3 ARHGAP29 ETV2 SEPTIN14 KRTAP5-6 CCZ1B FIGNL2 MTMR14 PLA2G2D LOC155060 EXOSC6 ARHGAP30 KMT2A ZNF774 LAX1 OTULIN ZNF652 SLC38A10 UBXN7 MARK3 C20orf204 IL17C HDX CCDC154
SPANXN5 ZSWIM5 TULP3 LTB ITIH4 IKBKB ZNF3 TIMP1 CLEC11A GPR150 P2RY11 PSIP1 LRR1 GTF3C2 ILDR1 ZNF235 HPD A4GALT TRIT1 RTL5 KRTAP6-2 FARP2 RNF43 CDYL2 SEPTIN9
ATF7IP ORC2 CMTM2 ABCA4 UNKL POFUT1 BOC ZNF823 SLC17A3 PLCH2 RETN DBR1 DAND5 SAMD10 H2BC14 CSDC2 TMEM229B CENPT TONSL QSER1 CYP4B1 MZF1 PLEKHM1 TTC16 ZNF780A
CD300LB ZNF721 ZNF862 AMER1 SLC8B1 ACSM2B CECR2 XRCC3 FERMT3 SNAI1 ZNF395 STAG3L1 SLAMF1 ATP2A3 SYNGR1 CSHL1 RPS4Y1 HEXD PDE10A PYDC1 CASP16P SIAH3 TRIM72 HSD3B7 NAB2
FOXD3 KMT5C HID1 FASTKD5 EHMT1 CCDC88B PTN LOC401010 GRHL1 PHF19 CABIN1 SLC26A10P FAM133B ZNF33A BTN2A2 DAB2IP TRIM39 CCAR1 SLC1A6 ZDHHC21 RABGAP1L ZNF253 GRM6 DPRX APC2
HNRNPA3 MORC2-AS1 CLDN9 DLST COL11A2 LAT IQSEC3 ZKSCAN7 CLMP PIGU ZNF556 NYNRIN DGCR8 FXYD2 TYW1B CASP14 SPDYE2 LHB CPAP RPS11 SLC41A1 COG3 ZNF252P-AS1 ALKBH7 OR8S1
DCP1A MIR124-1HG MTCL2 CELF4 ZNF264 TNFSF9 MISP NHERF1 TRPM7 NUP85 MICAL2 RUFY2 EPS8L2 ATP6V0A2 HLA-DPB2 H3C1 ADNP TRIM67 KRT32 ZNRF2 AKT2 HNRNPA1P35 DPM3 SOCS5 RPL27A
FAM185A UGT2A1 ZNF816 TAF15 FLJ33534 NFKB1 LRRC45 FAT2 CPEB4 PATL1 AGER INTS15 RCAN3 MLXIPL FFAR2 KCNC1 LY6G5B DKKL1 RPS15A MYO1C ZIC4 RAB37 CYP26B1 GTF2H2B EN2
EPHB1 HPSE CES2 TENM1 USP9Y CNOT6L KRTAP4-11 ZNF300P1 ARMC7 GGT1 ARHGEF40 TMPRSS11E MEGF11 PINX1 RUNX1T1 PCLO FAM180A WDR25 PPP1R17 MIS18A ZNF611 TMSB15A MEX3C TBC1D9 GCGR
DRAXIN DHX15 DOK3 CYP2F1 ZNF563 P3H3 PRSS1 NPEPL1 LINC00671 ARRDC3 KLK12 NUAK2 SLC26A1 NPFF SRRM2 ZFAND4 TLX3 STAG1 ANKRD28 CCNF MRI1 MAMDC4 ZFP62 CLDN3 LMX1A
ALS2CL SLFNL1 TOPORS RPL22L1 PCDHGA12 SNED1 TEP1 TCP10L GID4 RBMX KRI1 FKBP7 LOC100129138 LOC442572 ZNF555 INCENP SMAD1 ATAD5 SCGB2B2 GRM1 CHRNG SENP1 RXFP3 H2AC25 ZNF581
SMYD4 SCT RRM1 ZNF408 FAM226A NOVA1 CD3E SYNE2 RTN4R WDSUB1 ZNF460 CDR2L CATSPERQ LOC100288315 SLC7A5P2 KRT18P55 PCSK9 GLYATL2 SPATA25 PRRT4 LOC100129492 TIAL1 SLF1 TAF1L RPL29
LRP2BP TET1 MAPKBP1 VIT SZT2 COXFA4L3 SUPV3L1 EPOR TRRAP ITPR1 RPL27 MC3R FGFR1 DTX2P1-UPK3BP1-PMS2P11 KIN MICU3 ZNF572 ACP7 UBALD1 SKA2 RPL13AP3 PKD1 SPDYE5 ST20-AS1 CLDND2
MCM5 KIAA1614 GHRLOS GLMN FUT7 PURB ZNF518A ITPKC MUC20 SMARCE1 KRT71 OR6C65 NTM ADAM20 R3HDM2 ATP11B VCX3A IL17RE LGR6 CLVS2 PKNOX1 PDE3B ANP32A TOP3A NUP88
LETM2 EXOSC1 RBKS B3GNT3 OR4A47 ARHGEF25 SPNS2 RSKR OR10G3 TCF3 LOC730183 MATCAP1 KDM4C TMED9 LOC284600 GCHFR SLX4 GABPB2 P3H1 METTL2A ANKRD13B ANKH PRR35 SKP2 LENG1
BCAR1 H2AB2 CEP162 NFKBIZ ZC3H6 EXO5 LOXL2 DDX50 SMAD4 ALDH1L2 SPEN SLC46A2 GPR52 VEPH1 NRIP1 GRIK2 VNN2 STK17B NPIPB8 ADAM19 COL19A1 POPDC2 IDUA KLHDC8A ATF6B
GPATCH8 FREM1 FPGS NKTR BACH2 LRRC37A3 ACVR2B GBGT1 C16orf86 RABL6 SRGAP3 SLC5A5 FAM30A TAS2R14 ZNF382 ZNF574 NUP155 MTA1 POP1 LOC648771 EGFL8 ZNF212 GABRD ZFAND1 CASP8AP2
OSGEPL1 NPIPA5 PRCD DBX1 USP27X ZNF267 ZNF441 EMD VTN LRFN3 NRK KIT FER1L5 WASH3P MGRN1 SMC1A KIF2C ZIC3 SHMT2 ZNF500 AGAP9 LOC646127 RIPK1 DYNLT2 CHN2
ELAVL3 KLHL3 MLXIP KIF26B CRAMP1 ATXN7L2 MFSD2B SCAF4 LOC284837 MNAT1 ACE2 CDH7 ZNF785 LYSMD3 TBP ZNF625 MFSD6L LOC283861 PRSS47P ZNF324 EEF1DP3 RPL29P2 SYCE2 CEACAM19 BBS10
PKIB TMEM145 SORBS3 ACTRT1 FUT5 C20orf144 LINC00977 PORCN KDM5D RPL23AP32 SMC3 HNRNPUL1 UNCX ANKRD13C DACT1 POLH VIRMA ASPH ANKRD49 NIPBL RAD9A PMS2P5 RALGPS1 PPFIA4 CHST4
ELN ASPSCR1 LOC79999 RIPK4 MASP2 PRR14 C15orf61 H2BC9 PIP5KL1 MORC4 KRABD1 THRSP APBA3 A2ML1 FLJ20712 LOC100288798 ZNF845 EXOSC10 KLC4 DROSHA SUV39H2 ATXN2L TRAF2 GATA4 PTH2
SARM1 EPHA1 FAU ZNF8 HAUS5 MSL2 ZCCHC3 API5 BICRAL ZP1 TNNI2 MBTPS2 PLCXD1 LOC202181 DNMT3A CALB1 APOL5 FAM182B MBD6 HDAC10 ZNF7 CGRRF1 ZNF567 TAF1C CACNA1G
FAABTP PRR20A SPACA6 RPAP2 HPX CCDC134 DGCR5 METTL27 FBXL6 SUGT1P1 CACNA1A TCF23 ATG4A TSC1 DCAF16 SLC39A5 TSPAN32 ATL2 PCK2 VPS13C KCTD2 TIFA PHLPP2 BNIPL RPS6KA4
LOC100289230 TMEM51 RHOT2 ARSI TADA2A HNRNPA1 GARRE1 UPK3B S1PR3 TAP2 PROCA1 RNF148 FBXW12 PSMB11 MC1R DDX19B SP1 FAM167B CREB1 OR2T27 STH H2AC12 CALCB ELOB BIVM
DNLZ ZKSCAN4 SMAD5-AS1 TMEM105 FBXL9P IL11 MB H2BC7 KLHDC7B EXOSC2 THAP2 ZNF536 TOMM20L CADPS2 TRIM52 PTPRR TRPC3 AARD TAF4 NALF2 IGLL1 IL15 SUGT1P3 LOC645937 PPARGC1B
GRM4 ACTL7A DNAJC12 COL8A2 C1QTNF3 CHMP3 ZNF786 KCTD11 CYB5A ABCC8 EPC1 LOC100129104 GTF2H4 NES EIF4ENIF1 RBAK ZNF219 OBSCN LINS1 SLC36A2 URI1 OR4X1 CYP2R1 OR5A2 AIMP1
MAPK1IP1L ZSCAN1 GPLD1 SLC25A27 BRICD5 GOLGA8A ALG10 RCOR2 CNKSR1 DIS3 SNRNP40 PPOX WDR97 SSTR4 LOC643085 SPC24 CBLN1 ZNF354B
